kinociliary basal body
Sus scrofa, Gene Ontology annotations

A ciliary basal body that is part of a kinocilium.

Identifier: GO:1902636
Synonyms: cilial basal body of kinocilium; ciliary basal body of kinocilium; cilium basal body of kinocilium; kinocilial basal body; kinocilium basal body; kinocilium ciliary basal body
Parent terms: is a ciliary basal body; part of kinocilium
Aspect: cellular component
Evidence codes: IBA biological aspect of ancestor; IEA electronic annotation

Genes annotated directly (2):
- IFT20 (intraflagellar transport 20): located in, IEA
- MKKS (MKKS centrosomal shuttling protein): is active in, IBA | located in, IEA
